# SP1 GM12878 HG19

Organism: Homo sapiens
Source: ChEA3, ENCODE ChIP-seq library
Content: genes bound by the factor in one ENCODE ChIP-seq experiment

Putative targets (1265):
RNU11, MTO1, EXOC1, PYCR2, CBX3, TRIM62, HSPE1-MOB4, ZNF354A, B2M, PITPNA, RPL23, MICU1, MRM3, MRPL49, MBIP, KDM5A, RPL31, ZNF813, EEF1B2, MTERF2, GOLGA8G, MED31, VPS37A, ZNF44, CBX8,
POLG2, BIVM, ZNF765, NLRP1, TRMT6, RIDA, APOOL, PRPSAP2, BANK1, TMBIM6, GLO1, ATP5MC3, MRPS17, STX7, ZNF286A, TFRC, CDKL2, ZNF776, ZNF277, JUND, HSPA2, SRSF5, PARP1, CDC42, ARSG,
DNAJC24, MESD, UROD, ZSWIM3, COMMD1, LARS2, NIF3L1, ATG13, U2SURP, CPD, SDAD1, TTC4, ZNF841, CCT4, SRP72, UBL5, USP32, ZNF85, ZSCAN12, EIF4G2, BFAR, KIF23, ZDHHC9, GTPBP4, APEH,
JAKMIP1, ZNF500, DYRK3, ZNF418, ZNF195, H3C12, FTL, BCKDHB, CCDC66, POFUT2, SLC39A3, ZWINT, DHX38, SACK1D, WDR19, SDHB, H3C3, PKIA, SLC8B1, H3C1, DCTN5, NSMCE1, ZNF254, SNHG12, TIMMDC1,
GEMIN4, HMGA1, RABEPK, ARL13B, SF3B5, NDUFAF2, TSLIG3B, RLF, AKAP8L, PSMA3, ACOX1, DICER1-AS1, CHAF1B, VPS37D, CUEDC2, MRPS7, TIPIN, SNRPB, NEU1, MED9, MSH2, CRLF2, ERI3, SDF4, MMACHC,
HSD17B12, SAP30BP, ZNF587, SPTLC1, RSRC1, SECISBP2L, MTRF1L, PGAM1, DPP3, FBXL20, THAP5, P3H1, NOL6, AEN, H2AZ1, PTPN22, WASF1, FGD2, CDK5RAP1, ZNF107, NDUFB6, ZBTB3, SRPRA, TLN1, RNF122,
GUK1, ZNF785, SEMA6A, PEX14, RPS6KB2, PMS2P5, ACOX3, ERP29, NR1H2, KIR3DX1, WDR81, TARDBP, ATG2A, SUB1, IL2RG, AMN1, RNFT2, EPB41L5, HMGB1, TMEM120A, MAPK6, PNPO, ATP5MF-PTCD1, VPS4B, TPRKB,
PNP, TRAPPC2, GOLGA8DP, ZFAND1, GLE1, PRR13, SNAR-B1, ENPP4, PRPF8, ZNF367, RECQL4, ZNF749, CHCHD2, DBI, MIR2110, NAPA, INTS12, EIF2B4, MBTPS2, LAMTOR2, GLOD4, OAT, SGO1, ATF7IP2, CASTOR1,
TXNDC9, SEC24C, PHB1, ZNF600, LMAN2, CENPO, PRELID3A, CPSF1, OCIAD1, VAC14, ZNF280C, KIF11, BUB1B, LBH, IFFO1, ACADSB, DHDDS, PRC1, ATP5PD, DDTL, MRPS16, MKNK1, CGB2, ZNF816-ZNF321P, TOMM20,
SKIC8, GOT1, NDUFB3, PHKG2, RPL29, ZNF671, PMS2, NOL8, TLE3, ZNF419, CALU, AKIRIN2, SPA17, INTS2, ACLY, CCZ1, ABCB8, EIF3C, MLH1, TCTA, RBM19, LY9, SLC2A6, MRPS15, ZNF429,
ACP2, THRAP3, CWC15, CLSTN3, SHMT1, ZNF816, MCM5, CHAC1, FZD9, DMAC2L, ERGIC1, CYP51A1, RPL38, PAPOLG, NSUN5P2, IRAG1-AS1, SHKBP1, TIGD4, LIPT1, EMC4, TACO1, IARS1, GUSBP4, NIFK, TRIM21,
JUNB, DCDC1, TERF2, ANO8, FSCN1, TOR2A, MRPL45, RPL23AP53, SMYD4, SNRPG, OVCA2, RHEB, SMG8, PPM1G, TRMT1, BAK1, SLC25A3, ZNF394, H2BC10, TMEM69, ISG20, MGAT4B, MEF2A, ZNF766, NAMPT,
LRATD2, GANAB, WDR31, EFHC1, AQR, ZNF267, PDRG1, RPL8, DHX35, GOLGA8F, POLR3GL, TUSC2, SLC25A11, MRPL38, CFAP43, DCAF16, GEMIN5, RFWD3, FBXL9P, TPST2, RPL24, GSTT1, CWC25, TCEA1, CXCR3,
NRBP1, RNASE6, SLC25A44, SSX2IP, GDI2, ABHD2, ZNF626, RAB5B, TIMM10B, ERLIN2, N4BP3, AP2S1, NOC2L, AKR1B1, DRG2, BYSL, RPN1, L3MBTL2, SIRT6, SUPT20H, PPP1R15A, ASPSCR1, OSBP, ABCB6, ZNF597,
ATP5F1B, ABLIM2, ZNF3, TP53, HACL1, NDUFA5, MTRF1, ZNF397, IP6K2, NOL12, RRAGB, BBS1, MIR3917, PUF60, LAMTOR1, MIR4674, SNRPA1, GIN1, ARMC1, TNFAIP1, POMZP3, GPR108, H3-3B, GET4, ZCCHC9,
AP4M1, ACYP1, SP100, ADPGK, DHX33, GRAPL, SFXN3, ACAP2, NIBAN3, ZNF90, ZNF93, ANGEL1, MRPL40, GOLM2, NDST2, TUFM, KLHL24, PRELID3B, PER1, IMPDH2, ELAC2, ZNF100, PLA2G15, SRP9, SGO2,
MSH6, SAC3D1, DXO, ERI1, MNAT1, SCAMP3, SAMM50, ZNF670-ZNF695, HLTF, TXNDC17, RPL13, EHD1, MYSM1, METTL2A, CSTF1, CYTOR, ZNF771, AURKB, SLC37A4, SRP19, PHETA1, RRP8, ASL, MINDY1, CWF19L1,
TMEM161A, SLFN5, TXNDC12, FAM204A, RDH14, FLVCR1-DT, MRPL28, STAT2, SNX32, BRK1, TENT5C, VCF1, MARS1, SSBP2, NAXD, BNIP2, PDF, SEL1L, FAU, EIF4A3, HSPE1, MIR632, STX18, RBM8A, ADAM22,
MDH2, ZNF669, WDR1, NUP93, GUCY1B1, FOSL1, SF3A3, GRAP, IER3, CLEC17A, TRA2A, PPP6C, ZNF169, HAT1, ORC3, IQCE, MAP9, NOP53, SUPT5H, FRA10AC1, ZNF75A, RARS2, CLEC2D, CPNE1, CD48,
GFM2, FUCA1, ZNF322, COPS2, MPHOSPH8, THOC1, ZNF211, SPAG8, ZNF442, DCAF11, TMEM234, IDH3B, AFG2B, MXD3, USP39, AARS2, ZNF273, SP2, SNRPB2, ATP5MF, COX7C, ING3, ARSK, NMT1, SMARCA5,
KANSL2, TSN, APTX, PSMC3, NUFIP1, FANCF, PSMD4, SPRYD7, MLF1, CHD6, HSD17B10, ZNF724, LINC00115, RPP14, HTT-AS, LOH12CR2, ELP4, RPIA, CCZ1B, TIGD7, CCDC51, MTRR, DCP1B, MARCHF5, MIR3928,
DBF4B, RPPH1, EFCAB11, NAT9, U2AF1, PDLIM7, RPS7, NUP58, SLC3A2, BAG4, STYXL1, MTHFR, SPRYD4, EMG1, MAP1LC3B, NDUFA12, SNRNP70, CNTROB, EZH2, ALCAM, EMC3, ZNF557, DENND2C, DIAPH3, IPPK,
ATM, HNRNPLL, MIR3178, ZNF564, NFKB2, NKIRAS1, PLEKHF2, GTF2H2C, RPS9, SPAG5, CD79B, TMEM127, STK38L, MIR564, SRRM1, GINS2, YIPF5, ZNF599, CASC3, TARS1, HSD17B7P2, RPS23, CCDC28A, DHX40, MEOX1,
MCM3, MRPS27, RHOH, UBE2H, RPUSD3, SNRPF, SLC6A6, FKBP8, CDKAL1, RNF185, GTF2IP1, FHIT, LINC00494, EIF4B, XPC, APOBEC3C, MRPS24, RBMX, EIF4G1, LRRC23, EYA3, TMEM94, CYB5R5, QARS, OSGEP,
ZNF714, NCBP1, SNHG6, DHCR7, DNASE2, SRRT, POLR1F, YJU2, PCLAF, ASPH, SLC38A2, BTN2A3P, SLC25A37, GMFG, SPRYD3, POLD2, MFN1, MRPL39, DNAJA1, LTN1, RNF141, ACKR3, LMBR1L, JAK3, CDC37L1,
RNF7, SNAP29, ABAT, COX6B1, LMAN2L, ZNF823, SGSM3, HELQ, ZNF799, SYCE2, BRF2, LRRC40, CKAP5, DIDO1, PIP5KL1, RBM34, MAN1B1, IRF3, TCTN2, TMEM101, SIRT2, ARF4, PCID2, ANKS3, ZNF28,
TMEM97, KIF18A, PCCA, CDK2, INO80B, MRTO4, RAB36, CYCS, RSRC2, FOXJ1, FKBPL, SKAP2, SCNM1, ZNF708, BBS10, ACTN1, SNU13, CD38, CD69, CHCHD7, NME7, SMG7-AS1, WRAP73, ZNF616, TBC1D10A,
TMED7, ZNF681, ZNF441, VRK1, POLR1D, PGAP2, SLC11A2, ANKRD54, PIGL, MRPL1, ZC3H11A, BRAP, SNX1, MRPL10, UBAP1, AFF4, DCAF4, TAF11, MAGOH, RNF121, STXBP3, MNS1, PNRC1, BIN3, MRPS31,
ITGAL, MIS18A, MARCHF8, EIF2B3, GALE, ZNF549, IDH1, C1D, PPIH, SFI1, DMAP1, ZNF563, LAMP2, RBM3, MIPEP, INCENP, DET1, HEATR1, PML, EIPR1, RBM12, ZER1, MTHFSD, SEPTIN10, ZNF326,
VPS72, ZNF271P, PIM2, LARS1, BPNT1, NUP54, AAGAB, IFI27L1, RNASEK, MORF4L1, LMTK2, SNRNP48, SEPHS2, CASP2, CALM1, ZNF17, TERF2IP, RPSA, DDX51, RFX2, BTG1, SRSF11, MPZL1, SEPSECS, DZANK1,
ETFRF1, TUBA1A, ZNF91, GNGT2, TUT1, CCDC148, CASTOR3P, AKR1B15, HNRNPUL1, NME1, SPC24, BTN2A1, MBD4, EEF2, SYF2, STOML2, HYCC1, RPL23A, SCIMP, PIGG, DNAL4, SHF, NEIL2, RNU4ATAC, ZNF738,
IFT43, SELPLG, DHCR24, DEPTOR, RFC5, BET1, RBM23, POLR2D, THAP9, ABHD8, QTGAL, ZNF519, PDCL3, RCL1, CCDC121, ZSCAN21, ATP5IF1, MRPL44, MCRIP2, RIF1, TIMM23, IGFLR1, SLC25A16, TMEM9, IFNGR1,
NDUFAF1, KIFBP, AMER1, CITED2, RGPD5, TMPO, FBXO25, SYAP1, ZBED5, GLS2, ANKZF1, ZMYND12, POLR2J4, CCNJ, GORAB, CES2, TTLL4, VCP, KIAA1143, EPB41L2, RPL11, SLC38A6, TRAPPC12, B3GAT3, ADNP2,
EPG5, OPA1, VPS29, METTL2B, UPRT, ZNF772, PPFIBP1, SYCE3, POLD3, TMEM68, CCT6A, MECR, ZMYM2, CLNS1A, POLB, RPS20, PDIA4, ZDHHC24, USP30, NDUFB11, SAP30L-AS1, TRAPPC4, ZNF682, ZNF433, ZNF431,
VPS37C, MIR639, ZNF709, DNAJC8, ZNF207, NOSIP, PSMD10, CHD2, CASP8, MAGOHB, VCPKMT, NUDT6, AP4B1, ZFPL1, TMEM79, TMEM53, PADI2, DHRS7B, GTF2B, ZNF184, POLQ, ICE2, TPP1, HARBI1, STX18-AS1,
TRAIP, POLR2K, CDK4, ZNF611, THSD1P1, PDCD2, UBE2T, RNF43, EIF3E, SPC25, RPL9, PDP2, DDOST, HSD17B7, GOLGA6L10, NADK2, BORCS5, H4C4, ACER2, TSC22D4, HNRNPA1L2, CHD8, TMEM120B, ZBTB11, LDHB,
ANKRD27, CLTA, CNNM3, SCLY, NEK10, YIPF2, PPP2CA, CTNND1, KLHL12, TMEM59, NUP107, KRABD5, NUSAP1, RPS16, HES6, TBC1D31, NUDT16, PTER, H2BP1, ARNT, NDUFV1, METTL15, FKBP4, MMAB, TMED7-TICAM2,
MTHFD2, SCFD2, TAF1D, COG8, ZNF670, RAC2, H2BC6, GTF2A2, POLR3A, HERPUD1, ACAT1, DYNLRB1, EPM2AIP1, BTBD10, FAM8A1, DHX37, BCL2A1, H4C3, SPATA4, ZNF461, SLC25A40, NHP2, FBXW9, APEX1, TMEM102,
IPO11, AASS, HLA-E, TGIF2, SLC9D1, RBM5, ZNF239, ZBTB40, CETN3, ACBD7, VPS8, RABL3, OS9, TRIM44, ORC1, ZNF675, TSPAN3, FBXO34, XRCC6, TYSND1, SPSB2, TOR1A, NME1-NME2, TMEM179B, IGSF8,
RPL28, TBCA, PIGT, KCNC3, SYNRG, ENTR1, SEPTIN9, SEC61G, ESCO2, GTF2H2, CCNB1, EFCAB6, ZNF48, SOD1, ZNF350, BUB3, CDCA5, ZKSCAN3, RRM1, TYW1B, MAP3K11, MIR4453HG, CHST11, YY1, PDZD7,
RNF41, ZNF701, FH, BSCL2, ABCC10, BBS7, SERINC1, JMJD8, ASF1A, RAB11FIP1, NUP98, EEF1G, NUP43, PIGN, GDE1, WARS1, CEP152, ATG7, DUS2, SIRT7, NKAPP1, ZNF624, MRPL4, ZMPSTE24, MAVS,
CARF, FHOD1, B4GALT7, IBTK, LSM4, PIGF, NABP2, TMEM167B, TMEM231, RGS1, DYNC2H1, SRRM2, BST2, ALDH4A1, SLFN12, RMRP, TRIM68, NXF1, KLF6, E2F7, DOLK, ATP6V1E1, ZNF490, SPOP, BPGM,
MPV17, DHODH, DDX18, POLR3H, CNBP, LMO4, CEP85, BUB1, DCUN1D5, UNC93B1, TCP11L1, NDUFA6, ACAD10, COX16, EAF2, ZNF253, ZNF552, ACAA1, KLHDC4, PXT1, DDX59, H3C10, PDE4A, APOBEC3F, ZNF530,
RAD9B, CNOT7, EIF2B1, BRCA1, SEC22B, RAD51AP2, GFPT1, SDHAF1, RPS2, RPS19BP1, ZNF846, CENPW, WDPCP, RBM28, ATP6V0D1, SARAF, TRIM37, H3C11, NTMT1, RTN4, GHITM, KIAA0753, ERCC8, GADD45A, PMEL,
DDX39A, SELENOK, SHCBP1, PEBP1, CD68, VAMP3, MIR658, EIF3I, H3C7, RPS15, FAF1, TTC12, ID2, REEP4, PIM3, RAB5C, CTTNBP2NL, DGUOK, ZNF548, ARV1, CCT6B, ATF7IP, NPM3, HNRNPH1, GOLGA8EP,
KSR1, OTUD6B, EXOSC1, RBM10, ZNF250, PIH1D1, CCNB2, ZNF331, CUX1, PHB2, ZNF43, MEAK7, APPL1, PRDX2, POLR2G, RPS15A, CTNNB1, TTK, LONP2, HSP90AB1, SYS1-DBNDD2, ACTR6, ANKRD49, INO80B-WBP1, TK1,
TMEM41A, ANP32A, LCA5, RAB8A, TMEM128, FBXO22, HGH1, SERP1, CELF1, HNRNPAB, MEPCE, NFKB1, MRPS14, H3C8, SLC39A11, APOBEC3G, ALDOA, TECR, BLM, CPEB3, ZNF138, PIGA, CIAO2B, THAP1, RGS14,
OSCP1, CASP9, AKAP17A, MED18, NR4A3, LSG1, RFC1, IARS2, TADA3, ENPP5, STMN1, MMS19, GART, ARHGAP30, TIMM9, ESF1, SERINC3, ERCC5, RPL37A, GLS, GPHRA, GTF3C5, DCTN6, NCAPG2, KXD1,
NDUFA7, RIT1, MIEN1, FKBP15, KDELR2, MLF2, RAD18, DROSHA, CLPP, TPST1, PXMP4, CCNA2, BLZF1, POGLUT2, RFESD, DDX24, METTL27, COASY, PA2G4, GTF2H2B, KIF15, LACTB, NDUFB1, S100A13, CCNB1IP1,
RWDD4, DCP1A, ATP6V0C, TUBA1C, FASTKD3, ZNF878, POLR1H, MSTO1, AP2B1, UIMC1, MAT2A, DNAJC30, PEX3, STK17B, PEX19, DRC12, DPF3, ESYT2, MCCC1, MRPL52, UTP6, HMGCL, SNAR-B2, DNAJC2, VPS33A,
INTS9, SAR1B, RPL7A, ERGIC3, NCAPH2, TP53TG1, CTNS, CCAR2, HPD, PIH1D2, BIRC5, PSMD8, DNAJC11, MIEF1, SNHG15
